# ZIC4 (Zic family zinc finger 4)

Organism: Homo sapiens
Source: ChEA3 tissue library, liver
Content: genes co-expressed with the factor in samples of this tissue

Co-expressed genes (300):
ZIC1, RPS14P7, NPTX2, ADGRB1, MROH2B, AL354822.1, C1orf226, MMP11, AC139712.2, LCE1E, PRAMEF12, TNS2, PLIN4, GRP, RP11-178C3.7, CFTR, H6PD, BNIP3P30, UBTFL7, SREBF1, ANGPTL8, TBC1D3P1, TMPRSS9, RP11-30H9.1, CHST1,
IGKV2D-10, NOS1AP, ATF5, CYP4F22, RP11-407P15.2, LPIN1, BRDTP1, RP11-5A19.5, NAALADL1, DUX4L20, DUX4L22, DUX4L23, DUX4L24, LA16C-349E11.1, CSMD1, AC103563.3, LCE1F, RP11-107P7.1, NFIC, IGSF8, RP11-12A20.6, RTN4RL2, BRINP1, NXF2, AL589743.1,
ITGA1, NDST4, OLFM2, CTD-2134P3.2, CNTNAP4, SLC16A8, TRIM50, SPATA46, MTNR1B, RP11-810K23.10, GATAD2B, C4A, RP11-475C16.1, CHRM3, TBC1D8, RP11-1E11.1, LCE6A, TXLNB, CYB561A3, SRPRA, FAM20A, CA15P1, PRAMEF9, RP11-106M3.5, RP11-71B7.1,
CRTC2, TPCN1, CTD-2269E23.3, RP11-548K12.6, SLC47A1P1, ABCD1, CYP4B1, HIP1, ARHGEF11, NF1P7, AC009237.8, PCDHB14, KHDRBS3, PRAMEF36P, SYT17, DPM3, UNC5CL, EZHIP, PCDHGA3, IFITM5, CSMD2, CD99L2, USP24P1, RP11-136F16.2, CYP4F32P,
AC010980.2, RP11-313I2.5, LEF1, CFH, SPATC1, ALS2CL, PCDHB13, CIMIP2B, CYP4F35P, C1QTNF12, KCTD17, DAZ4, OR12D3, BX004987.1, TNS1, LGALS14, OR7E154P, FOXD2, COL24A1, NAA11, APBB1IP, POGZ, RGS12, CEL, CADPS,
CH17-164J11.1, ABCC3, SLC38A10, CHI3L1, AC103563.2, FAM27D1, ACACB, RDH5, RP11-323K10.1, PKD1L1, INTS3, PTGDS, CKMT2, RP11-402P6.12, PCDHB15, ZNF676, NXF2B, HSD3B7, EDN2, ABCC8, TFDP3, SCTR, IRX6, PNKD, CNR1,
AGFG2, ABCD2, GPAM, SLC47A2, DUSP5P1, DNM1, MLLT1, GGT5, RP11-58O3.1, ARHGAP1, GABRA3, SNX18P14, GLMP, NGEF, HIGD1AP2, AQP1, SPANXB1, MAOA, CCDC40, RP11-644F5.10, RP5-966M1.6, CTC-534B23.1, ISM1, CCNP, RP11-1109M24.12,
HTR2C, ZDHHC20P4, GAST, GTF2IP13, WFIKKN2, CROCC, KANK1, GRID1, KCNB1, DNAH1, VN1R87P, RP11-32B5.1, MTCO3P39, ANTXR1, PCSK2, RP11-281B1.2, STEAP3, PCDHB8, MYH14, SCARB1, TMT1B, PSMB4, FITM2, KLHDC7A, RP11-560A7.1,
MEPE, BCRP9, PHYKPL, RP11-295K3.1, PCDHB17P, SSPOP, F8A1, KRT17P8, MTCL1P1, ABCC9, NF1P4, CTDSP1, F7, TDRD10, UBE2Q1, CASP16P, SNX18P25, AC145212.2, ST6GAL1, ABLIM3, RP11-255M6.1, ANKH, RP11-530N7.2, SLC9A8, SMIM12P1,
BSNDP2, PDE4DIP, AC073464.11, ATP2B2, SULF1, GGT7, ZNF618, POM121L1P, KLKP1, CACNA1I, SETDB1, SLC2A10, KLF15, TSHZ2, LAMP5, C1RL, FBXL7, GRAMD4P4, PKD1, PLEKHA6, APMAP, SLC13A4, EPYC, MOCOS, TSKU,
SLC13A5, SYT3, CUX2, CYP4F11, PHF2P2, PRAMEF11, C1QTNF1, ADAMTSL4, FAR2P4, KRTAP6-3, CCL28, ARNT, SEPHS2, GAPDHP48, PCDHA13, NLRP2B, DOCK5, SNX27, MLXIPL, PNPLA3, TNFAIP2, IBSP, ARHGEF10L, AC000095.9, B4GALNT1,
CES1, PCDHB4, PNPLA2, SAGE1, PLXDC1, PLXNB2, ATG13, PNCK, ROBO3, MZF1, CTA-292E10.7, LCNL1, PEBP4, RP13-16H11.9, DMP1, FGF21, GPR155, RP11-685B14.3, CDC42EP1, IKBKG, LYSMD1, STAT3, CCL3P1, BRINP3, FASN
